PMC3131688__F1
Homo sapiens, Harmonizome dataset PFOCR Pathway Figure Associations 2023

Autophagy in immunity and inflammation (Pathway Figure Optical Character Recognition, )

Study: PMC3131688
Link: https://pfocr.wikipathways.org/figures/PMC3131688__F1.html
Set type: pathway

Genes (22):
NOD2, NBR1, MTOR, DAP, VMP1, HMGB1, PAM, BCL2, IGF1, ATG3, ATG16L1, FGF2, CXCL12, MYD88, CD46, ATF1, LIF, CLCF1, CD40, NOD1, STAT3, IL4
